Organism: Danio rerio
Source: Alliance of Genome Resources disease annotations
Evidence codes: IEA electronic annotation

Associated genes (25):
- slc24a4b (solute carrier family 24 member 4b): implicated via orthology, IEA based on SLC24A4 (Hsa)
- tyr (tyrosinase): implicated via orthology, IEA based on TYR (Hsa)
- slc45a2 (solute carrier family 45 member 2): implicated via orthology, IEA based on SLC45A2 (Hsa)
- elna (elastin a): marker via orthology, IEA based on ELN (Hsa)
- ednrbb (endothelin receptor type Bb): implicated via orthology, IEA based on Ednrb (Rno)
- asip2b (agouti signaling protein, nonagouti homolog (mouse) 2b): implicated via orthology, IEA based on ASIP (Hsa)
- ednrba (endothelin receptor type Ba): implicated via orthology, IEA based on Ednrb (Rno)
- tpcn2 (two pore segment channel 2): implicated via orthology, IEA based on TPCN2 (Hsa)
- mc1r (melanocortin 1 receptor): implicated via orthology, IEA based on MC1R (Hsa)
- rab27a (RAB27A, member RAS oncogene family): implicated via orthology, IEA based on RAB27A (Hsa)
- herc2 (HECT and RLD domain containing E3 ubiquitin protein ligase 2): implicated via orthology, IEA based on HERC2 (Hsa)
- asip1 (agouti signaling protein 1): implicated via orthology, IEA based on ASIP (Hsa)
- elnb (elastin b): marker via orthology, IEA based on ELN (Hsa)
- oca2 (oculocutaneous albinism II): implicated via orthology, IEA based on OCA2 (Hsa)
- irf4b (interferon regulatory factor 4b): implicated via orthology, IEA based on IRF4 (Hsa)
- vdra (vitamin D receptor a): implicated via orthology, IEA based on VDR (Hsa)
- kitlga (kit ligand a): implicated via orthology, IEA based on KITLG (Hsa)
- irf4l (interferon regulatory factor 4 like): implicated via orthology, IEA based on IRF4 (Hsa)
- irf4a (interferon regulatory factor 4a): implicated via orthology, IEA based on IRF4 (Hsa)
- tyrp1a (tyrosinase-related protein 1a): implicated via orthology, IEA based on TYRP1 (Hsa)
- tyrp1b (tyrosinase-related protein 1b): implicated via orthology, IEA based on TYRP1 (Hsa)
- mmp9 (matrix metallopeptidase 9): implicated via orthology, IEA based on MMP9 (Hsa)
- slc24a4a (solute carrier family 24 member 4a): implicated via orthology, IEA based on SLC24A4 (Hsa)
- vdrb (vitamin D receptor b): implicated via orthology, IEA based on VDR (Hsa)
- kitlgb (kit ligand b): implicated via orthology, IEA based on KITLG (Hsa)

Further genes annotated to more specific terms (157):
poglut1, nlrp1, dstyk, slco1e1, nf1a, mhc2dgb, hsp70.3, tlr2, adam10b, krt97, krt96, il17a/f3, ccz1, dtnbp1b, ercc3, mitfa, ercc2, tbc1d4, ercc6, hbl1, tgfb1b, c4b, abcc3, myo5ab, myo5b,
hbl4, hsp70.1, kita, ccl35.2, kras, nsdhl, esr1, mhc2dbb, ikbkg, comta, zgc:123107, il13, bloc1s5, fgfr2, bloc1s4, ltv1, mhc2dga, plcd1a, il17a/f1, sash1a, abcc2, tgfb1a, adar, sash1b, rabggta,
mhc2dcb, abcb6b, pola1, polh, dtnbp1a, il4, mlphb, ap3b1a, foxd3, tnfb, ncstn, psmb9b, hsp70l, cat, lyst, bloc1s6, gpr143, celsr1b, si:busm1-194e12.8, wdfy4, lrmda, ptpn22, cd28, cast, g6pd,
krt17, sod2, fad, cyt1l, hgfa, cyt1, terf2, braf, sox10, tp63, wdfy3, hps1, nsfb, rab38a, mitfb, adam10a, bloc1s2, hps5, flna, cacna1fb, bloc1s3, snai2, comtb, ccl35.1, arxb,
krt91, tnfa, raf1a, psmb9a, hgfb, mbl2, mhc2d8.45b1, hspa1b, cxcr4b, kxd1, xpa, mhc2dab, ifng1, tlr4ba, nlrb5, ap3b1b, ercc1, mhc2daa, cacna1fa, celsr1a, raf1b, edn3b, arxa, ercc5, hbl2,
ddb1, ptpn11b, ap3d1, nf1b, krt92, rab38b, stk11, slc2a3b, ercc4, pofut1, slc7a11, mlpha, xpc, slc2a3a, fgfr3, hps4, bloc1s1, ptpn11a, ddb2, ifng1r, hps3, plcd1b, snapin, krt5, kitb,
slc24a5, vps33a, cxcr4a, spred1, myo5aa, abcb6a, dct

Disease: pigmentation disease
A skin disease that is characterized by discoloration of the skin.
Identifier: DOID:10123
Synonyms: Ito Syndrome; Pigmentation Disorder; Pigmentation Disorders; Schamberg's disease; Schamberg disease; Schambergs disease
Parent terms: is a skin disease; is a Pathologic Processes
Child terms with annotated genes: xeroderma pigmentosum (12); yellow nail syndrome (2); ADULT syndrome (1); dyschromatosis symmetrica hereditaria (1); dyschromatosis universalis hereditaria (4); Griscelli syndrome (6); inflammatory poikiloderma with hair abnormalities and acral keratoses (1); X-linked reticulate pigmentary disorder (1); terminal osseous dysplasia (1); Bloch-Sulzberger syndrome (2); Partington syndrome (2); neonatal jaundice (4); acanthosis nigricans (5); Cafe-au-Lait Spots (3); Hyperpigmentation (26); Waardenburg Syndrome Type 4 (4); Hypopigmentation (106)
